Gene set: cellular response to lectin
Species: Homo sapiens
Database: Harmonizome dataset GO Biological Process Annotations 2023
Link: http://amigo.geneontology.org/amigo/term/GO_1990858
Set type: biological process
Association: gene-biological process associations from curated gene annotations
Measurement: association by literature curation

Genes (20):
- LYN (LYN proto-oncogene, Src family tyrosine kinase)
- KLRD1 (killer cell lectin like receptor D1)
- TYROBP (transmembrane immune signaling adaptor TYROBP)
- KLRC3 (killer cell lectin like receptor C3)
- CREBBP (CREB binding lysine acetyltransferase)
- PLCG2 (phospholipase C gamma 2)
- SYK (spleen associated tyrosine kinase)
- CLEC6A (C-type lectin domain containing 6A)
- PAK1 (p21 (RAC1) activated kinase 1)
- PAK2 (p21 (RAC1) activated kinase 2)
- TRAF6 (TNF receptor associated factor 6)
- CLEC7A (C-type lectin domain containing 7A)
- KLRC2 (killer cell lectin like receptor C2)
- IKBKB (inhibitor of nuclear factor kappa B kinase subunit beta)
- SRC (SRC proto-oncogene, non-receptor tyrosine kinase)
- EP300 (EP300 lysine acetyltransferase)
- MAP3K7 (mitogen-activated protein kinase kinase kinase 7)
- FYN (FYN proto-oncogene, Src family tyrosine kinase)
- KLRC4 (killer cell lectin like receptor C4)
- PAK3 (p21 (RAC1) activated kinase 3)
